Disease: hyperandrogenism
Species: Rattus norvegicus
Database: Rat Genome Database disease ontology annotations
Description: A condition caused by the excessive secretion of ANDROGENS from the ADRENAL CORTEX; the OVARIES; or the TESTES. The clinical significance in males is negligible. In women, the common manifestations are HIRSUTISM and VIRILISM as seen in patients with POLYCYSTIC OVARY SYNDROME and ADRENOCORTICAL HYPERFUNCTION.
Identifier: DOID:11613
Synonyms: hyperandrogenization syndrome
Parent terms: is a disorder of sexual development; is a Adrenogenital Syndrome; is a 46, XX Disorders of Sex Development
Child terms with annotated genes: cortisone reductase deficiency (2); Mullerian aplasia and hyperandrogenism (1); Hyperandrogenism, Nonclassic Type, due to 21-Hydroxylase Deficiency (1)
Evidence codes: IEP expression pattern; ISO sequence orthology

Genes annotated directly (3):
- Bmpr2 (bone morphogenetic protein receptor type 2): ISO from CTD PMID:22825968
- Il6st (interleukin 6 cytokine family signal transducer): resistance, ISO PMID:12917504
- Pparg (peroxisome proliferator-activated receptor gamma): IEP PMID:20813360

Further genes annotated to more specific terms (4):
Cyp21a1 H6pd Hsd11b1 Wnt4
